Organism: Mus musculus
Source: Gene Ontology annotations
Aspect: molecular function
Evidence codes: IEA electronic annotation; ISO sequence orthology; ISS sequence or structural similarity

Genes annotated directly (6):
- Clpb (ClpB caseinolytic peptidase B): enables, ISS; ISO
- Hspa1a (heat shock protein family A (Hsp70) member 1A): enables, ISO
- Hspa8 (heat shock protein family A (Hsp70) member 8): enables, ISO
- Vps4a (vacuolar protein sorting 4A): enables, IEA; ISO
- Hspa1b (heat shock protein family A (Hsp70) member 1B): enables, ISO
- Nsf (N-ethylmaleimide sensitive fusion protein): enables, ISS (part of SNARE complex disassembly)

GO term: ATP-dependent protein disaggregase activity
An ATP-dependent molecular chaperone activity that mediates the solubilization of ordered protein aggregates.
Identifier: GO:0140545
Parent terms: is a ATP-dependent activity; is a protein-containing complex destabilizing activity
